# molybdenum cofactor deficiency pathway

Organism: Rattus norvegicus
Source: Rat Genome Database Pathway Ontology annotations
Evidence codes: ISO sequence orthology

A disorder resulting from alterations in the molybdenum biosynthetic pathway.

Genes annotated directly: ISO from SMPDB (37):
Ppat, Nt5c2, Pnp, Gmpr, Gart, Nme6, Prps1l1, Nudt2, Atad1, Entpd5, Rrm1, Gucy1a2, Gmps, Pde10a, Adsl, Pfas, Itpa, Impdh1, Gda, Paics, Adcy10, Ak1, Hprt1, Xdh, Ampd1,
Adss2, Entpd8, Nudt5, Ada, Atic, Gucy1b1, Rrm2, Txn1, Aprt, Guk1, Dguok, Pde4d

Identifier: PW:0001817
Synonyms: combined deficiency of sulfite oxidase, xanthine dehydrogenase and aldehyde oxidase pathway; MOCOD pathway
Parent terms: is a inborn error of metal metabolism pathway
